# smoothened signaling pathway

Organism: Danio rerio
Source: Gene Ontology annotations
Aspect: biological process
Evidence codes: IBA biological aspect of ancestor; IDA direct assay; IEA electronic annotation; IGI genetic interaction; IMP mutant phenotype; ISS sequence or structural similarity

The series of molecular signals generated as a consequence of activation of the transmembrane protein Smoothened.

Genes annotated directly (19):
- stil (STIL centriolar assembly protein): acts upstream of or within, IGI with ZFIN:ZDB-MRPHLNO-060828-2, ZFIN:ZDB-MRPHLNO-130308-1 PMID:23166330 | involved in, IBA
- si:ch211-185a18.2 (si:ch211-185a18.2): acts upstream of or within, IMP PMID:22028029 | involved in, IEA
- grk3 (G protein-coupled receptor kinase 3): acts upstream of or within, IGI with smo PMID:18815277; IMP PMID:27113758
- glis3 (GLIS family zinc finger 3): involved in, IMP (part of thyroid gland development) PMID:31797737
- disp1 (dispatched RND transporter family member 1): acts upstream of or within, IMP PMID:19948063 | involved in, IBA
- gli1 (GLI family zinc finger 1): acts upstream of or within, IMP PMID:10331983; IDA PMID:12620981 | involved in, IBA
- shha (sonic hedgehog signaling molecule a): acts upstream of or within, IGI with ZFIN:ZDB-GENO-010426-2, ZFIN:ZDB-GENO-980202-1517 PMID:16626681; IGI with ZFIN:ZDB-MRPHLNO-050510-1, ZFIN:ZDB-MRPHLNO-120813-6, ZFIN:ZDB-MRPHLNO-120813-7 PMID:22609552 | involved in, IBA
- ryr3 (ryanodine receptor 3): involved in, IGI with ryr1a (part of enteric nervous system development) PMID:29754802; IGI with ryr1a (part of dorsal root ganglion development) PMID:29754802; IGI with ryr1a, ryr1b (part of skeletal muscle fiber development) PMID:29754802; IGI with ryr1a, ryr2a (part of neural tube patterning) PMID:29754802; 4 more
- scube1 (signal peptide, CUB domain, EGF-like 1): acts upstream of or within, IGI with shha, ZFIN:ZDB-MRPHLNO-050510-1, ZFIN:ZDB-MRPHLNO-120813-6, ZFIN:ZDB-MRPHLNO-120813-7 PMID:22609552; IGI with ZFIN:ZDB-MRPHLNO-050510-1, ZFIN:ZDB-MRPHLNO-120813-6, ZFIN:ZDB-MRPHLNO-120813-7 PMID:22609552 | involved in, IBA
- ihhb (Indian hedgehog signaling molecule b): involved in, ISS; IBA
- ryr1a (ryanodine receptor 1a (skeletal)): involved in, IGI with ryr3 (part of enteric nervous system development) PMID:29754802; IGI with ryr3 (part of dorsal root ganglion development) PMID:29754802; IGI with ryr3, ryr1b (part of skeletal muscle fiber development) PMID:29754802; IGI with ryr3, ryr2a (part of neural tube patterning) PMID:29754802; 4 more
- cdk11b (cyclin dependent kinase 11B): acts upstream of or within, IDA PMID:18827223
- smo (smoothened, frizzled class receptor): acts upstream of or within, IMP PMID:11493557; IMP PMID:11566855; IMP PMID:28777795 | involved in, ISS; IBA
- scube3 (signal peptide, CUB domain, EGF-like 3): acts upstream of or within, IGI with shha, ZFIN:ZDB-MRPHLNO-050510-1, ZFIN:ZDB-MRPHLNO-120813-6, ZFIN:ZDB-MRPHLNO-120813-7 PMID:22609552; IGI with ZFIN:ZDB-MRPHLNO-050510-1, ZFIN:ZDB-MRPHLNO-120813-6, ZFIN:ZDB-MRPHLNO-120813-7 PMID:22609552 | involved in, IBA
- rest (RE1-silencing transcription factor): acts upstream of or within, IMP (part of dorsal/ventral neural tube patterning) PMID:20122919
- scube2 (signal peptide, CUB domain, EGF-like 2): acts upstream of or within, IMP PMID:15660164; IGI with ZFIN:ZDB-GENO-050209-30, ZFIN:ZDB-GENO-980202-1517 PMID:16626681; IMP PMID:16626681; IGI with shha, ZFIN:ZDB-MRPHLNO-050510-1, ZFIN:ZDB-MRPHLNO-120813-6, ZFIN:ZDB-MRPHLNO-120813-7 PMID:22609552; 1 more | involved in, IBA
- ryr2a (ryanodine receptor 2a (cardiac)): involved in, IGI with ryr1a, ryr3 (part of neural tube patterning) PMID:29754802; IMP (part of neural tube patterning) PMID:29754802
- tnpo1 (transportin 1): acts upstream of or within, IMP PMID:28777795
- stk36 (serine/threonine kinase 36 (fused homolog, Drosophila)): acts upstream of or within, IMP PMID:12867027; IMP PMID:19305393 | involved in, IBA

Genes annotated directly: involved in, ISS (7):
- zgc:112294 (zgc:112294)
- arl13b (ARF like GTPase 13B)
- b9d1 (B9 domain containing 1)
- tmem17 (transmembrane protein 17)
- dhh (desert hedgehog signaling molecule)
- ift56 (intraflagellar transport 56)
- tmem231 (transmembrane protein 231)

Genes annotated directly: involved in, IBA (4):
mgrn1b, mgrn1a, disp2, shhb

Identifier: GO:0007224
Synonyms: hedgehog signaling pathway; smoothened signalling pathway
Parent terms: is a cell surface receptor signaling pathway
